Organism: Homo sapiens
Source: ChEA3 tissue library, adipose
Content: genes co-expressed with the factor in samples of this tissue

Co-expressed genes (300):
ULK1, AP2A2, ZDHHC8, GAK, MIB2, LZTS2, ERF, NPDC1, CROCC, TMEM259, ARRDC1, LTBP3, SLC75A1, FHIP2B, AKAP17A, MTA1, MAPK8IP3, SSBP4, HDAC10, COL18A1, PKD1, ACAP3, UPF1, GRK2, MED25,
TELO2, ABHD17A, FBRSL1, FLYWCH1, REXO1, ZNF598, GSDMD, RAB11FIP3, UNC93B1, RHOT2, CDC42EP1, ZNF865, SF3A2, EXD3, H1-10, TNK2, LAMB2, PPP1R13L, CLCN7, LAMA5, SPSB3, RTEL1-TNFRSF6B, TUBGCP6, INF2, ARHGEF1,
ARHGDIA, MLLT1, GNA11, PKD1P6, TSPAN4, NPEPL1, INPP5E, SCRIB, IDUA, ANO8, RP11-958N24.1, KIFC3, PACS2, RAB11B, NR1H2, TSC22D4, AXIN1, FBRS, NOXA1, LTBP4, ZSCAN18, MAP3K10, RARA, C1orf159, PHRF1,
SH3GLB2, SCAF1, CPSF1, CHERP, SNRNP70, CACTIN, LRCH4, STRN4, E4F1, RFNG, CTBP1, PKN1, ARFGAP1, LEMD2, BRD1, ARSA, SLC38A10, TCIRG1, BTBD2, ATG4B, CRIP2, CHRD, JUND, METRNL, OSBPL5,
LMF2, CIC, EHBP1L1, DGKZ, ARHGEF17, PKD1P1, BAHCC1, PNKP, KMT2B, RUSC2, GIGYF1, DCAF15, INTS1, SETD1A, SIGIRR, ZC3H3, VWA1, CORO7, AGAP3, DNM2, TRABD, MAP3K11, DVL1, KIFC2, SIN3B,
INTS11, STARD3, UCKL1, PIP5K1C, LZTR1, KIF26A, RFX1, RELA, HDAC7, ARHGAP4, CUEDC1, ZMIZ2, TRIM47, TYK2, EFHD2, PIGQ, PTBP1, HGS, NCKAP5L, CPLX1, MAN2C1, CNOT12, PARP10, EGFL7, MED15,
RAI1, ADAMTS10, SLC12A4, MAP3K6, ABCA2, PPP1R12C, MRTFA, CRTC1, MEGF6, BCAM, CSNK1G2, RNH1, AP5Z1, SGSH, TYMP, EML3, HDAC5, INPPL1, TSC2, WRAP73, TNRC18, MINK1, ARHGAP33, ZGPAT, GAS2L1,
PLXNB1, ACTN4, FLII, DMWD, SYDE1, DOT1L, NISCH, LIMS2, SCNN1D, TEPSIN, LENG8, CYBA, HIC1, TNFRSF14, PALM, RP11-5A19.5, ZNF276, CSNK1D, LRP5, RP11-274B21.3, CSNK1E, LRFN4, LRRC4B, CDC37, WIZ,
SNAPC4, LRRC14, RHBDF1, NELFA, KHSRP, DPP7, CAPN15, GAA, TAF1C, RP11-1212A22.1, RBM42, FAAP20, ENGASE, GJC2, CYGB, CEP170B, TAOK2, PIDD1, RABL6, AMDHD2, MXRA8, SORBS3, UBALD1, TLNRD1, GNB2,
DMPK, RALY, CDC42EP2, MGAT1, ARFRP1, NPIPA1, IGHMBP2, MICALL2, CAPN10, NDOR1, CTDP1, KDM4B, ANAPC2, ID1, MROH1, GMEB2, LRP10, FZR1, MED22, IER2, ELL, ZBTB7A, TRMT61A, SH2B1, BCAR1,
PRR12, VPS37B, KLF2, SOD3, ATP13A2, NOTCH3, PFKL, RHPN1, DGCR2, YPEL3, FCGRT, PIM3, ZNF358, SBNO2, ALDH16A1, MYO15B, CABIN1, EDC4, GHDC, LRP3, TOLLIP, TBX2, CYBC1, MED16, FURIN,
MAP1S, NELFB, HSPG2, MUS81, TSNARE1, AC138969.4, TTC7A, JAG2, SEMA3B, KANK3, PNPLA7, ZFTRAF1, GTPBP6, GRAMD1A, CHTF18, LYL1, PRKD2, TRMT2A, SIX5, ZNF316, RASIP1, CORO1B, CFD, MUM1, STK25

Transcription factor: MAFK (MAF bZIP transcription factor K)
